hsa-miR-4673
Homo sapiens, Harmonizome dataset TargetScan Predicted Conserved microRNA Targets

Link: http://www.targetscan.org/cgi-bin/targetscan/vert_70/targetscan.cgi?mirg=hsa-miR-4673
Set type: microRNA
Association: target gene-microRNA associations predicted using conserved miRNA seed sequences
Measurement: association by computational motif search

Genes (421):
KCNG1, ZNF132, MNT, KCNE4, KIF3A, SIX4, INTS13, RPE, C10orf62, ERP29, PLA2G12B, SERTAD4, EXD1, TTL, SLC17A4, BAGE3, BAGE2, NXPH1, WASHC4, ZSCAN12, MAF1, PIM2, PPM1H, FERMT2, LY9,
CHIC1, IL1RAPL1, SLC19A2, S100Z, TMEM245, RAPGEF2, GALNT10, JADE1, SPTSSB, SLC25A32, DOCK11, FBXW4, KAT7, IRF6, XBP1, SPTSSA, IGSF8, KLHL35, DOK1, ANAPC16, FAM107A, KCND3, CADM4, IMPG2, BAGE4,
EI24, ALG2, BAGE5, SLC38A7, SLAMF8, MCAM, TNK2, EDC4, GNG2, ESYT3, SYN1, BAK1, TNFRSF1A, RHO, LMAN2L, BET1, TLK1, SLC4A3, DNM1, WWTR1, KIAA0753, MAPRE3, APLNR, PICALM, MARCKSL1,
ACTR1B, SH3BGRL2, SDC1, PPP1R1B, SLC9D1, TMEM126B, VTA1, CABP4, SUV39H1, CHMP7, SLITRK3, FIGN, MRM1, KLHL3, SPOP, ELOA, BTN1A1, PHF8, ZNF608, SYPL2, FBXO45, SMAD4, PCGF2, CFL1, RBBP6,
UBE2D3, DIAPH1, SYNDIG1L, IRX2, SPRED1, MOBP, EREG, SETD1A, DELE1, TMEM248, PUM1, KCTD6, ANGPTL2, CXCR3, UBE4A, SLC35B4, KCNJ11, GSK3B, GRIK3, RANBP10, WDFY2, GRIN3A, ATP11C, DIXDC1, SPAST,
TMEM254, EDA, FGFR1, UNC5A, IRF1, MDN1, GAS7, ACTR2, HMGB1, NFATC4, SLC5A1, JPH2, ANAPC7, HOXC10, IGSF1, RCC2, PIP4K2A, XYLT1, NPAS3, TSPAN33, UBFD1, ZNF202, ST3GAL6, DCTN2, TSTD2,
LRP4, ARHGAP35, LOX, FAM168B, RSBN1, GRIA4, ANKRD52, UHRF2, DCAF7, HIF1AN, COL5A2, CDH22, ACTR1A, TRPC3, DYNLL2, CAMTA1, AP3B1, U2SURP, SRPRA, PXN, TEX261, IP6K1, TENT5C, GLIS3, ELOB,
NCS1, NLN, PCYT1B, TMEM132B, BCL2L15, TESK1, KCNK3, AP2A1, GRM4, CHST14, SYT6, NEK9, LRRTM2, KDM4A, DUSP4, PIK3CD, PTK7, TUBB, PIM1, PCDH9, PLLP, KANK2, SZRD1, DDN, KRT84,
CHST11, NFX1, APBA1, TUSC2, ATP13A3, ARHGEF10L, POLR1D, PPARGC1B, IGDCC4, ZMAT2, GRAMD2B, RDH5, SURF4, AGTRAP, PDAP1, SHB, GADL1, C3orf18, MRAS, UBTF, TAOK2, GPR173, CS, THRA, AFF3,
RCOR3, CPA4, MLLT6, STRBP, PTPN3, XPO5, GDF6, VEGFA, GLYR1, HDAC9, CX3CL1, SLC37A2, PFKFB2, LMOD1, PDLIM2, TMPPE, EPDR1, CHST6, NCDN, SLC12A4, NLGN2, KLHL29, DVL2, KIAA1549L, ABHD2,
NEURL1B, PNKD, AQP1, CHP1, ATXN7L3B, EGLN2, TMEM97, NUFIP2, TSPAN18, TIMM50, THNSL2, CDK6, CACNG2, DEDD, TAX1BP3, RXRA, KDM5A, EXOC7, ACTN4, B3GNT7, NICN1, FOXM1, WASF3, CDIP1, ALPK3,
INSR, DLG4, DYRK2, KLF16, EFNB1, KBTBD12, KIF21B, MYO18A, SH3BGRL3, MYLK2, MYPOP, DCAF8, DDA1, TXNRD1, SYVN1, CDS1, SMARCC2, FOXL2NB, PGF, TEAD3, TRIM3, KIAA1671, MBD2, CXXC1, DIO3,
KDM7A, LYPLA2, PHC2, BSPRY, MAP1LC3A, PIP4P1, ATG9A, SPRY4, SLC35F6, GIGYF1, SLC6A8, UTP25, ATRN, TRIM14, ESYT1, CNR1, ACVR1B, BACE1, ACOX1, ZFHX2, SNX27, SH3BP2, VPS37D, CBX5, ZNF831,
ZSCAN22, USB1, CYTH4, MYO5A, VAMP1, ABCG4, BSDC1, CPLX2, AP1S1, GSG1L, RPS6KA3, RAB11FIP5, ARPC4, NECAP1, ZIC1, ETNK1, NPTXR, NCMAP, ADGRG5, RAB11A, ZFYVE27, ADAM11, MFSD6, MED29, NRAS,
ALG9, PHLPP2, EPM2AIP1, SARM1, RAB15, MAPKAPK2, TANC2, BCL11B, SYNPO2, ONECUT2, CSRNP3, IGFBP2, NOTCH2NLA, DCP2, NDEL1, ZNRF1, FZD4, GTPBP1, MYLK4, MTCL3, ZCCHC14, SEMA3F, ZBTB47, FMN1, EVI5L,
HEYL, MED1, GPT2, TCF4, GLIPR2, EDNRB, PLXNA2, PHF21A, BTBD9, NUMBL, STRN, GRIN1, SRRM4, EMX1, MTHFR, LARP1, IRGQ, BEND3, TREML2, CNOT6L, TOR1AIP2, RASL10B, SEC62, HAP1, PRELP,
MLEC, GATAD2A, SLC1A2, DLG2, OTUD3, TAP2, BCAP29, BMF, NSD2, AGFG2, AFF2, TMEM164, PEG10, MAFG, NFASC, CNP, KREMEN1, KLHL18, NPTX1, ATXN1L, TRIM67
